CBX6 (Homo sapiens): relations recorded in MSigDB transcription factor motif sets

CBX6 has its expression controlled by AHR; ARNT; CEBPA; EBF2; ESRRA; FOXA1; FOXJ1; FOXL1; FOXO4; GTF2A1; GTF2A2; GTF3A; MAFG; MAX; MAZ; MEIS1; MIF; MYB; MYC; NFE2L1; NHLH1; NRF1; PAX3; PAX4; POU6F1.
CBX6 has its expression controlled by PPARA; REPIN1; RFX1; SP1; SREBF1; TCF3; TEF; TFAP2A; TFAP2C; TFAP4; ZBTB14; ZIC2.